intermediate filament
Homo sapiens, Harmonizome dataset COMPARTMENTS Text-mining Protein Localization Evidence Scores

A cytoskeletal structure that forms a distinct elongated structure, characteristically 10 nm in diameter, that occurs in the cytoplasm of eukaryotic cells. Intermediate filaments form a fibrous system, composed of chemically heterogeneous subunits and involved in mechanically integrating the various components of the cytoplasmic space. Intermediate filaments may be divided into five chemically distinct classes: Type I, acidic keratins; Type II, basic keratins; Type III, including desmin, vimentin and others; Type IV, neurofilaments and related filaments; and Type V, lamins. (Gene Ontology, GO_0005882)

Set type: cellular component
Association: protein-cellular component associations from automated text-mining of biomedical literature
Measurement: association by text-mining

Genes (1139):
GFAP, ENO2, CD34, NES, DES, SYP, CDH1, NEFH, KRT7, CD68, KRT8, NEFM, MBP, F8, KRT14, KRT5, B3GAT1, FN1, RBFOX3, KRT18, KRT20, MAP2, CALB2, NCAM1, MB,
TH, VIM, CDH2, HBA1, HBA2, FLG, CHGA, MYOG, GLUL, TP53, NGF, CALD1, MLANA, KRT86, DSP, MYOD1, PCNA, CALCA, PTPRC, KRT81, KRT19, FGF2, NEFL, KRT1, DNM2,
AIF1, S100B, IVL, KITLG, THY1, CRYAB, KRT10, INA, CALB1, CD44, AFP, WT1, EDA, KRT16, KRT17, LYZ, ZEB1, PGR, DCX, VCL, BDNF, TGFB1, TAC1, AQP4, PROM1,
KRT6A, NGFR, FUT4, PVALB, MAPT, CD99, CHAT, GAN, GJA1, GAP43, OLIG2, EWSR1, SYNM, ESR1, SOX2, GDNF, KRT9, ALPP, ALPG, MIB1, ALPL, KRT2, KRT13, ERBB2, PDGFRA,
TNC, EGFR, CNTF, SLC1A2, PTGER4, KIT, S100A4, ACTG1, VWF, TG, MMP2, MMP9, DMD, KRT6B, TTN, MAP4, RLBP1, ACTB, ACHE, JUP, SST, RHO, SLC1A3, S100A9, ALB,
ROM1, CDK5, TPM1, KRT4, KRTAP11-1, LORICRIN, MAG, TUBA1A, ZEB2, LMNA, ITGAM, GALC, CASP3, SOD2, TWIST1, IL1B, TNF, NTF3, NPY, PAX6, FOS, PAX2, AKT1, NANOG, IL6,
KRT15, STAT3, CNP, MYF5, TCHH, KLK3, CD24, HRAS, MKI67, MYOT, NKX2-1, MAP1B, DNTT, ALK, INS, MUC1, FGF1, ASCL1, TNNT2, TJP1, NEB, FABP7, HSPA4, KRT3, VEGFA,
TAGLN, SMTN, ENO1, CCND1, NPS, SRRM1, SNAI1, KRT31, TFE3, GAD2, IGF1, CLEC2A, MOG, PAX3, TAP1, VIP, ICAM1, SYN1, SOX10, POMC, MYH11, PIP, CDKN2A, KCNJ10, AR,
S100A6, HOXC13, PAX7, AMACR, ANKK1, SAG, PROS1, SMAD2, CSN1S1, HGFAC, MBTPS2, CD86, NPHS1, CAST, JUN, PDPN, KRT12, HSPB1, NOTCH1, CD79A, S100P, GJB6, CA2, SNAI2, BMP4,
APP, INHA, MET, RCVRN, ACP3, TRPV1, SHH, PAX8, CDK4, NEUROD1, BFSP2, THBD, ELAVL3, GATA4, ABCG2, LGALS1, KRAS, NF1, OCLN, PKP1, NRAS, CAPN2, TF, CCL2, CLDN7,
IL1A, POU4F1, GLB1, SPP1, FSCN2, MCAM, CD4, FOXO4, PDGFB, PPL, MUC6, NPHS2, ANO1, MRAP, KRT85, DSG1, FSCN3, CDX2, PGM1, MUC5B, CD163, ISL1, NRCAM, PTGS2, DSG3,
CALM3, CALM2, CALM1, CLDN1, LMNB1, GRP, MUC2, GAPDH, FUS, VCAM1, FSCN1, GSN, PDGFRB, SPARC, ACTA1, KRT35, SMAD3, EPCAM, PRPH2, SYNPO, TGM1, NDUFB11, HAVCR1, FLNC, APOE,
CA9, PHB1, MFGE8, TWIST2, GAD1, MPZ, CCN2, TBX1, SLC2A1, TTR, MDM2, ANXA1, NTF4, SMARCB1, KRT32, GAST, NCAN, PTEN, BMP7, DBH, PDIA3, FGFR1, KRT72, KRT33A, BMP2,
FGF7, BMI1, LGALS3, CA4, KRT83, PLEC, SRC, PRDX1, LDB3, FLT1, KRT34, HSPD1, NOG, JAG1, PPY, RTN4, TSPO, RBP3, LTF, KRT71, ATF3, HIF1A, FTH1, VSX2, PRNP,
DSG2, MSLN, RICTOR, PMP22, PTPA, KRT75, TIMP1, TGFB2, EZR, DST, UPK3A, MMP1, ANXA2, GLI1, MTOR, GCG, NOS3, PDYN, GAL, HMOX1, LMNB2, CSH2, CSH1, HLA-C, FOXN1,
PLP1, CD5, MYF6, FTL, CTNNB1, DSG4, GSTA1, UBC, SOX9, ODC1, PRDX2, PKM, CALR, SDF4, PADI2, VCAN, BAX, MTM1, BCL2, CXCL12, RPS27A, CRX, GSTA3, ACTC1, GSTA4,
PGK1, BGLAP, PTN, KERA, KRT74, GSTA2, COL17A1, PHYH, PTPRO, MMP3, TIMP2, UBB, CDH5, FLI1, CTSD, SS18, AQP1, CNN1, TYR, ITGB4, TFRC, MNX1, ITGB1, TUB, HSP90AA1,
KLF4, SYNE3, EIF2AK3, S100A1, TPI1, GJC1, DSC2, PHF1, DCAF6, SERPINH1, LCN2, DSC3, SFN, NKX2-2, ACE, PXN, TP63, REN, PLAU, SERPINA1, PKP2, DPYSL2, FLNA, RET, PPP1R12A,
CRYGS, ANXA5, AFM, CLDN5, NEUROG1, GSTP1, UTRN, EVPL, CD9, KRT39, LUM, EDN1, TNNI3, TUBB, BAG3, HLA-B, JAK2, PKLR, KRTAP8-1, CAT, SCEL, NF2, AKR1B1, CLU, TPM4,
ITGA6, KRT33B, MC1R, TERT, IDH1, SCN10A, B2M, NPPA, ILK, PSG9, KCNIP4, HSPA8, PDGFD, PSEN1, MYOM2, SNCG, FGFR2, TGFB3, NR3C1, CREB1, TGFBR2, CAV1, AGER, ARHGDIB, CSF2,
TGM2, CAPN1, PLIN2, SOX1, MMP14, S100A3, L1CAM, ADCYAP1, OGT, NEUROG2, EGR1, TAGLN2, MMP7, KDR, MAPK3, DNAH8, P2RX3, PRTN3, LEF1, PNMT, POU4F2, EMD, TUBG1, THBS1, IGF2,
SMAD4, HSD3B1, PENK, ID2, CDK1, PEBP1, CST3, RB1, CCK, SLC18A3, CSRP3, GOT2, STMN2, KRT25, CDH11, HES5, NDRG2, NOTCH2, SRMS, ITGA5, APOD, ANK1, ESAM, P4HB, EPHA4,
FOXC2, ANXA3, SLC6A4, ACTN4, HAND2, ACAN, BCHE, GRIK4, SPRR2A, COL7A1, TUBA1B, GRM5, MSI1, MT3, DCN, MSX2, PDXK, OLIG1, CXCR4, PROX1, DPP4, KRTAP6-1, KRT76, BMP6, CDKN1A,
MSN, MYL2, MAPK8, MEF2C, DNAJB6, CLDN4, FGF5, MITF, SGCD, CTSB, AHSG, PRL, MDK, SLC17A7, CCL3, GJA5, MLXIPL, EBAG9, CXCL10, WNT1, PRDX6, FBLN2, S100A8, KRT84, CLDN11,
SEBOX, EDNRA, PLG, MMD, PPIA, TPH1, TLE1, LALBA, GSK3B, GJB1, MYH6, CRYAA, LMX1A, TARDBP, TSC2, GRN, PYCR1, NRL, PTPRU, POU5F1, CNTN6, PPARG, GMFB, NOTCH2NLA, HMX2,
MAOB, AGT, CNR1, NPM1, RUNX2, ETV6, MUC4, NTS, DAG1, BRCA1, HMGA2, PLAG1, TNFRSF8, BIRC5, PTCH1, MIP, NFIX, IDH2, ENTPD5, S100A2, CASP6, PLAT, BCS1L, MAGEA4, SLC17A6,
MTMR2, FOSL1, DPYSL3, PTPRZ1, CD38, KLK7, HNF4A, RPE65, PTPN22, CKAP2, RELN, GPX1, IGF1R, LAMB2, FSHR, ELANE, KRT37, MYCN, TCF4, CNN2, EDNRB, MIR21, CHRNA4, EDN2, AXL,
PPP1R1B, FGF10, MYH9, NID1, CENPV, ARHGEF28, MECOM, CAPN3, GRIA1, RAC1, DDC, HES1, TPM3, BYSL, WIF1, MGMT, APOA1, AK2, NEU2, LEP, CORT, BMP3, HSPA1A, RTN4R, OPN4,
SERPINE1, CDH6, CCR2, KRT40, KRTAP9-2, CD33, KLF10, ID1, TRNAU1AP, RAC3, ESR2, CDH16, IL2, TRIM2, TACR1, PTH, NEUROG3, CDH22, WNT6, PRX, FASLG, CFH, KRTAP1-4, KRT6C, PDIA6,
AVP, BFSP1, SPRR1B, PKP3, CEND1, PMEL, EPHB3, AQP5, C3, HGF, MYLK, LATS1, UMOD, CLDN3, EEF1A1, GRK1, GPX5, SNAP25, FGF8, HPR, OSCAR, ABCA4, EFNA4, CDK2, GPX4,
SLC18A2, GLI2, KRTAP24-1, HP, ANGPT1, CA1, HLA-G, SIX6, BEST1, IFNB1, LDHB, TNS1, H3-3B, H3-3A, MYL3, CAV3, GRIN2A, AZGP1, STK33, TIMP3, SERPINB6, GPC3, NOTCH3, MTDH, NDUFA12,
TGM5, IGHV3-21, CDO1, IARS1, PNPLA6, FABP3, KLF17, CFL1, AMH, AIPL1, MIRLET7D, CSPG4, GRIN2B, SNCB, NTRK1, PRCC, CNTFR, HNRNPA2B1, ZYX, KRT77, NDRG4, DYSF, CRP, CSN2, UCHL1,
ASMT, ERBB3, PTMS, HSPA9, MYC, C1QB, PLS1, KRT38, NOTCH4, TRIM16, H3-7, LPAR6, OSM, RARB, WNT5A, AMELX, HBEGF, MIF, GATA3, STAT1, HTR1A, EIF6, SLC1A1, IGFBP1, TUBA1C,
KNG1, IL1RN, ZHX2, PNN, TLR4, MT2A, GDF6, PADI4, CXCL8, AMELY, CDKN1B, CEACAM6, HLA-A, VCP, CRNN, BCL2L1, EFNB3, KLF8, GUCA1A, ALX4, CTSS, GNRH1, NAPSA, SPARCL1, GPI,
TRIP12, ACTA2, GRIN2D, SGCA, PAX1, SSX1, PDE5A, MYL12B, CASP14, PADI1, NUMA1, EN1, KRTAP1-1, MMP13, IL10, NRN1, EPOR, SIX3, LAP3, RNASEH2A, HLA-E, RPTN, HNRNPK, ASPSCR1, YWHAQ,
MAPK14, CA12, CNTN2, CCR4, ALDH1L1, MIR130B, IFNA1, ARHGDIA, COL1A2, ELP1, SCGB1A1, GJB2, CFL2, CCND2, PARP1, DECR1, STX1A, DSPP, LGR5, FGFR4, SLC4A1AP, SECTM1, BCAN, SDC1, CDC42,
PDE6B, OTX1, NR2E3, MSTN, ENG, TFPI2, PKN1, MPO, TPM2, MUCL1, COX5A, GGT1, DCTN1, HOXA2, TXN, SNAP23, ANXA4, P2RY2, RPS6KB1, SOX17, GJD2, PDSS1, PNPO, KRT23, BHLHE23,
OCM2, CTSK, SMAD7, FZD9, GDI2, CAMK2G, FOXQ1, GDF3, AREG, OGN, FLT4, MAML2, CAPNS1, LIFR, LONP1, MME, HNRNPDL, DKK1, MYL6, PITX3, PGF, NUB1, PPP2CA, MGAM, LBR,
RARG, NOS1, OSBP2, AKR1A1, TMEM245, GRM2, PTHLH, ADORA1, CD200, PRKAR1A, RDX, NFIC, FKTN, FOXD3, EEF1A1P6, ABCB1, NIPAL4, KIF5A, QPRT, ANKLE1, DPF2, BANF1, SNRNP40, PLS3, PAK2,
DDB2, OSMR, CUL4A, RBBP4, CYBRD1, EXPH5, LEMD3, NONO, YWHAG, ZMPSTE24, SACK1H, TPR, SLC4A9, PSIP1, DDB1, FBF1, KAZN, GJB4, GJB5, MARCHF7, EFNA3, RGMA, RCHY1, PSMC4, B4GALNT1,
NUP153, SPRED1, IL31, MS4A2, SOAT2, CAMK2A, NEO1, HCN4, HCN1, KRT36, PHOX2A, VPS72, CHPF, BIRC7, SLC25A12, DLX2, EGR2, PERP, AMER1, TACR2, CHRM2, PKP4, DCAF8, ABHD17A, TRGJP2,
ABHD17AP1, P2RX2, CHRM3, GSK3A, RNASE1, SMN2, SCN8A, HSPA12A, MYOC, PSD, SULT2B1, SPINK5, NPY1R, CXCL13, NECAB1, STRN, SREBF1, LMAN1, GLG1, SBF2, TMOD4, SLC16A12, KLK6, CHKA, KL,
NRBP2, PPP2R2C, HTT, OPN1SW, SCN3A, AGAP2, NAV2, NMNAT1, AANAT, GDAP1, AHNAK, FPR1, CHI3L1, DLK1, GREM2, MYH10, ALDOC, CSNK2B, PTPRN2, NTN1, ITGAD, CSRP2, STX2, CDC37L1, MIRLET7C,
CDK5R1, SALL3, CRIP3, ADNP, GRIA3, TRIM63, TFEB, HSPB8, ALCAM, TRPM8, GNS, SMN1, KIF1B, FTCD, HSP90B1, PRKAR1B, SDSL, PNOC, HSP90AB1, RTN2, CCND3, HCN3, CLDN8, SLC6A1, NSMCE3,
MIR10B, P2RX1, YARS1, RNH1, BTG4, SNCAIP, TRPS1, MAGEH1, H1-0, SETX, CADM3, NT5C1A, ETFA, DCTN5, ASIC3, ALDOA, SLC11A2, POSTN, SNPH, BSG, PDLIM7, DBN1, TEF, PRPF31, GJB3,
MYL4, MYOCD, PTPRS, PRCD, PURA, COMP, CREB3L1, RNGTT, YWHAB, TPPP3, GMPPB, PSMA5, BGN, CD63
